purine nucleotide biosynthetic process
Bos taurus, Gene Ontology annotations

The chemical reactions and pathways resulting in the formation of a purine nucleotide, a compound consisting of nucleoside (a purine base linked to a deoxyribose or ribose sugar) esterified with a phosphate group at either the 3' or 5'-hydroxyl group of the sugar.

Identifier: GO:0006164
Synonyms: purine nucleotide anabolism; purine nucleotide biosynthesis; purine nucleotide formation; purine nucleotide synthesis
Parent terms: is a purine nucleotide metabolic process; is a nucleotide biosynthetic process; is a purine-containing compound biosynthetic process
Child terms with annotated genes: NADP+ biosynthetic process (1); purine ribonucleotide biosynthetic process (85); purine deoxyribonucleotide biosynthetic process (2); NAD+ biosynthetic process (15); purine nucleotide salvage (16)
Aspect: biological process
Evidence codes: IBA biological aspect of ancestor; IEA electronic annotation; ISS sequence or structural similarity

Genes annotated directly (2):
- HPRT1 (hypoxanthine phosphoribosyltransferase 1): involved in, ISS
- PRPS1 (phosphoribosyl pyrophosphate synthetase 1): involved in, IEA; IBA

Genes annotated directly: involved in, IEA (7):
- ADSS1 (adenylosuccinate synthase 1)
- ADSS2 (adenylosuccinate synthase 2)
- ATIC (5-aminoimidazole-4-carboxamide ribonucleotide formyltransferase/IMP cyclohydrolase)
- GMPS (guanine monophosphate synthase)
- IMPDH1 (inosine monophosphate dehydrogenase 1)
- IMPDH2 (inosine monophosphate dehydrogenase 2)
- PAICS (phosphoribosylaminoimidazole carboxylase and phosphoribosylaminoimidazolesuccinocarboxamide synthase)

Genes annotated directly: involved in, IBA (5):
- GART (phosphoribosylglycinamide formyltransferase, phosphoribosylglycinamide synthetase, phosphoribosylaminoimidazole synthetase)
- PRPS1L1 (phosphoribosyl pyrophosphate synthetase 1 like 1)
- PRPS2 (phosphoribosyl pyrophosphate synthetase 2)
- PRPSAP1 (phosphoribosyl pyrophosphate synthetase associated protein 1)
- PRPSAP2 (phosphoribosyl pyrophosphate synthetase associated protein 2)

Further genes annotated to more specific terms (94):
- A0A3Q1M7G3
- A0AAA9S5Y6
- A0AAA9TPG3
- A0ABI0NZB8
- ADA (adenosine deaminase)
- ADCY1 (adenylate cyclase 1)
- ADCY10 (adenylate cyclase 10)
- ADCY2 (adenylate cyclase 2)
- ADCY3 (adenylate cyclase 3)
- ADCY4 (adenylate cyclase 4)
- ADCY5 (adenylate cyclase 5)
- ADCY6 (adenylate cyclase 6)
- ADCY7 (adenylate cyclase 7)
- ADCY8 (adenylate cyclase 8)
- ADCY9 (adenylate cyclase 9)
- ADK (adenosine kinase)
- ADSL (adenylosuccinate lyase)
- AFMID (arylformamidase)
- AK1 (adenylate kinase 1)
- AK2 (adenylate kinase 2)
- AK3 (adenylate kinase 3)
- AK4 (adenylate kinase 4)
- AMPD1 (adenosine monophosphate deaminase 1)
- AMPD2 (adenosine monophosphate deaminase 2)
- AMPD3 (adenosine monophosphate deaminase 3)
- APRT (adenine phosphoribosyltransferase)
- ASPDH (aspartate dehydrogenase domain containing)
- ATP5F1A (ATP synthase F1 subunit alpha)
- ATP5F1B (ATP synthase F1 subunit beta)
- ATP5F1C (ATP synthase F1 subunit gamma)
- ATP5F1D (ATP synthase F1 subunit delta)
- ATP5F1E (ATP synthase F1 subunit epsilon)
- ATP5MC1 (ATP synthase membrane subunit c locus 1)
- ATP5MC2 (ATP synthase membrane subunit c locus 2)
- ATP5MC3 (ATP synthase membrane subunit c locus 3)
- ATP5ME (ATP synthase membrane subunit e)
- ATP5MF (ATP synthase membrane subunit f)
- ATP5MG (ATP synthase membrane subunit g)
- ATP5PB (ATP synthase peripheral stalk-membrane subunit b)
- ATP5PD (ATP synthase peripheral stalk subunit d)
- ATP5PF (ATP synthase peripheral stalk subunit F6)
- ATP5PO (ATP synthase peripheral stalk subunit OSCP)
- ATP6 (ATP synthase F0 subunit 6)
- ATP8 (ATP synthase F0 subunit 8)
- COX11 (cytochrome c oxidase copper chaperone COX11)
- DCK (deoxycytidine kinase)
- DGUOK (deoxyguanosine kinase)
- E1BA06
- G5E6K1
- GUCY1A1 (guanylate cyclase 1 soluble subunit alpha 1)
- GUCY1A2 (guanylate cyclase 1 soluble subunit alpha 2)
- GUCY1B1 (guanylate cyclase 1 soluble subunit beta 1)
- GUCY2C (guanylate cyclase 2C)
- GUCY2D (guanylate cyclase 2D, retinal)
- GUCY2F (guanylate cyclase 2F, retinal)
- GUK1 (guanylate kinase 1)
- HAAO (3-hydroxyanthranilate 3,4-dioxygenase)
- IDO2 (indoleamine 2,3-dioxygenase 2)
- KMO (kynurenine 3-monooxygenase)
- KYNU (kynureninase)
- LOC101906916 (ATP synthase F(0) complex subunit C2, mitochondrial-like)
- LOC132343201 (ATP synthase subunit f, mitochondrial)
- LOC132345003 (ATP synthase subunit epsilon, mitochondrial-like)
- LOC132345191 (ATP synthase subunit e, mitochondrial-like)
- LOC788745 (ATP synthase F(0) complex subunit B1, mitochondrial-like)
- LOC790312 (purine nucleoside phosphorylase)
- NADK (NAD kinase)
- NADSYN1 (NAD synthetase 1)
- NAMPT (nicotinamide phosphoribosyltransferase)
- NAPRT (nicotinate phosphoribosyltransferase)
- NME1 (non-metastatic cells 1, protein (NM23A) expressed in)
- NME2 (NME/NM23 nucleoside diphosphate kinase 2)
- NME3 (NME/NM23 nucleoside diphosphate kinase 3)
- NME4 (NME/NM23 nucleoside diphosphate kinase 4)
- NME5 (NME/NM23 family member 5)
- NME6 (NME/NM23 nucleoside diphosphate kinase 6)
- NME7 (NME/NM23 family member 7)
- NME9 (NME/NM23 family member 9)
- NMNAT1 (nicotinamide nucleotide adenylyltransferase 1)
- NMNAT2 (nicotinamide nucleotide adenylyltransferase 2)
- NPPA (natriuretic peptide A)
- NPPB (natriuretic peptide B)
- NPPC (natriuretic peptide C)
- NPR1 (natriuretic peptide receptor 1)
- NPR2 (natriuretic peptide receptor 2)
- NUDT2 (nudix hydrolase 2)
- PAPSS1 (3'-phosphoadenosine 5'-phosphosulfate synthase 1)
- PAPSS2 (3'-phosphoadenosine 5'-phosphosulfate synthase 2)
- PFAS (phosphoribosylformylglycinamidine synthase)
- PNP (purine nucleoside phosphorylase)
- PPAT (phosphoribosyl pyrophosphate amidotransferase)
- QPRT (quinolinate phosphoribosyltransferase)
- SLC25A13 (solute carrier family 25 member 13)
- TGFB1 (transforming growth factor beta 1)
